GO term: positive regulation of endothelial cell proliferation
Species: Macaca mulatta
Database: Gene Ontology annotations
Description: Any process that activates or increases the rate or extent of endothelial cell proliferation.
Identifier: GO:0001938
Synonyms: up regulation of endothelial cell proliferation; up-regulation of endothelial cell proliferation; upregulation of endothelial cell proliferation
Parent terms: is a regulation of endothelial cell proliferation; is a positive regulation of epithelial cell proliferation
Regulates: positively regulates endothelial cell proliferation
Child terms with annotated genes: positive regulation of blood vessel endothelial cell proliferation involved in sprouting angiogenesis (8); positive regulation of vascular endothelial cell proliferation (9)
Aspect: biological process
Evidence codes: IBA biological aspect of ancestor; IEA electronic annotation; ISS sequence or structural similarity

Genes annotated directly (4):
- ANG (angiogenin): involved in, ISS
- GDF2 (growth differentiation factor 2): involved in, IBA; IEA
- MYDGF (myeloid derived growth factor): involved in, IBA; IEA
- TGFBR1 (transforming growth factor beta receptor 1): involved in, ISS

Genes annotated directly: involved in, IEA (37):
A0A5F7ZAL9 ACVRL1 AKT1 AKT3 BMP4 BMP6 CCL11 CCL26 CCR3 CDH13 ECM1 EGF EGR3 EMC10 F3 FLT4 HMGB2 HTR2B IL10 ITGB3 KDR NR4A1 NRAS NRP1 NRP2
PDGFB PIK3CD PPP1R16B PRKCA PRKD1 PRKD2 SCG2 SIRT1 STAT5A THBS4 VEGFA WNT5A

Further genes annotated to more specific terms (15):
ADAM17, AGTR1, APLNR, FGFBP1, FGFR1, GATA2, HMOX1, ITGA4, JCAD, MDK, NUS1, PDPK1, PLCG1, SIRT6, SP1
